Organism: Homo sapiens
Source: PTMsigDB
Category: kinase substrate sites curated by PhosphoSitePlus

Substrates and sites (339):
- RPS6KB1: S447; S394; S434
- WWC1: S542; S931
- MAP7: S209
- MAPK6: S688; S684; T698; S705
- PPP2CA: T304
- RANBP2: S2280; S2246; T2153; S2276; S2251
- TOB2 (transducer of ERBB2, 2): S254
- EPB41: T60; S679
- ATR: S428
- ERCC6: T1031
- CDKN2D (cyclin dependent kinase inhibitor 2D): S76
- PI4KB: S266
- DDX3X: T323; T204
- RPTOR: S696; T706
- OGFR: S378
- PEX14: S232
- PKM: S37
- BLM: S714; T766
- CASP9: T125
- CDKN1A: S130
- LMNB1: S393; S23
- CANX: S583
- RFC1 (replication factor C subunit 1): T506; S518
- USP1: S313
- UHRF1: S639
- NME2: T94
- PML: S518
- AKAP12: T618; T767
- DLGAP5: S839; S618; T639; T329
- LATS1: T490; S613
- EEF2K: S359
- PIK3C2A: S259
- NUCKS1: S181
- POLR2A: S1920; S1934
- TERT: T249
- NEDD1: S411; S460; T550
- SKA3: T358; S283; T291; T203; T217; T360
- TOP2A: S1247; S1361; S1354; S1393; S1213
- MTHFR: T34
- MAP4: S696; T917; T901; T892; S787
- GJA1: S255; S262
- BAG3: S284; T285; S289; S291
- FOXM1: T611; T600; T620; T596
- ZC3H11A: T321
- DEPDC1: S110
- MEF2C: S396
- NUSAP1: T338; T300
- SP1: T737; S720; T739; T723
- SOD2: S106
- CDC14A: S453; S411; S549
- BRCA1 (BRCA1 DNA repair associated): S114; S1497; S1189; S1191
- RBBP8: S327
- HMGA1: T78; S36; T53; T42
- PPP1R13L: S113; S84
- TOP2B: S1424
- XIAP: S40
- HASPIN (histone H3 associated protein kinase): T128
- UBAP2L: S454
- KRT8: S432
- LMNA: T19; S390; S22; S392
- SUPT5H: S666
- CDCA5: S126; T111; S21; S181; S139; S33; S209; T48; S83; T159; T151; S164; T115; S75; S79
- ADD1: S12; S355
- CDC25C: S122; S168; T67; T130; S214; T48
- TK1: S13
- PSMA5: S16
- NDUFB6 (NADH:ubiquinone oxidoreductase subunit B6): S29; T5; S55
- PTPN2: S304
- FMNL2: S1016
- CREB1: S257; S256
- DTL: T464
- NCOA3: S867; S728
- EEF1D: S133; S499
- NSFL1C: S140
- MCTS1: S118
- FOXO1: S249
- KMT2E: T912
- BORA: S252; S41; S112; S137
- HIF1A: S668
- MCM7 (minichromosome maintenance complex component 7): S121
- SET: S7
- CDC23: T562; T565
- VGLL4: T159; S280; S58; S155
- USP16: S552
- RECQL5: S727
- GIGYF2: S30
- WEE1: S123; S139
- FANCG (FA complementation group G): S387
- NUP50: S221
- EEF2: S595
- SCML2: T305; S511; S267; S590
- AKT1: S473; T308
- MCL1: S64; T92
- CDC25B: S321; S50; S146; S307
- EFHD2: S74
- PDIA3: S456
- MKI67: T761; T1943
- UGDH: T461
- CDC25A: S283; S18; S116
- PDS5B: T1370
- BARD1: S148; S251; T299; S288
- USP24: S2604; S2047; S1616
- USP9X: S2547
- KAT7: T85; T88
- NANOG: S71; S65
- PRPS1: S103
- AR: S310; S83; S516
- WAC: T482; T471; T457; T244
- KIF11: T926
- NCOA1: T1426
- NUP98: S606; T536; T529; T653; S595
- NCAPG: T308; T931; T332
- PIK3C3: T159
- BAD: S91
- BUB1B: S670; S1043; S543
- AHNAK: S5763
- POLR1G: S285
- KIF22: S427; T463
- RAB11FIP3: S102
- RGCC: T111
- RANGAP1 (Ran GTPase activating protein 1): T409
- BRCA2: S3291
- IRS2: S391
- RSF1: S1375
- PYCR2: S304
- TP53BP1: S1678; T1609
- EPN1: S382
- BCL2L1: S62
- NDEL1 (nudE neurodevelopment protein 1 like 1): S242; T219; T245
- CTDSPL2: T86; S134; S104
- CKAP2: T623
- KIFC1: S31; S26; S6
- BCL2: S87; T69; T56
- STMN1 (stathmin 1): S25; S38
- MAP2K1 (mitogen-activated protein kinase kinase 1): T292; T286
- ISL1: S269
- TMPO: S424
- CDC27: T209; T289; T430; T343; S312; S435; T205; S222; T329; S434; T446; S426
- NINL: S589; S185
- NCAPD3: T1415
- CHEK1: S286; S301
- DCTN6: T186
- RPA2: S29; S33; S23
- PKN1: S537; S562; S916; S533
- TEX14 (testis expressed 14, intercellular bridge forming factor): T727; T728; T618
- ATAD5: S653
- CENPC: T734
- SGO1: T346
- LIG3: T191; S913; S210
- KMT5A: S100
- TRIM32: S335; S328; S339
- VIM: S55; S56
- GATA2: T176
- PHF8: S120; S69
- TPR: S2073
- DNMT1: S154
- APLP2: T736
- VCPIP1: T761; S768
- NDUFV3: S105
- WWTR1: T285; T346; S105; T326; S90
- EIF4EBP1: S83; T70
- TCOF1: T983; S583; S156
- TTK: S281
- SLBP: T62
- RUNX1: S276; S48; T300; S424; S303; S293
- KIF4A: T1161
- NCKAP5L: S440; S477; S571; S767; S451; S577; S470
- NOLC1: T607; T610
- EIF4A3: T163
- CEP55: S425; S428
- NDUFA12 (NADH:ubiquinone oxidoreductase subunit A12): T120; T142
- SREBF1: S439
- PDPK1: T354
- RUNX2: S465
- STK3: S385
- NPM1: T234; T199; S70; T219; T237
- MASTL: S875; T194
- DIAPH1: T768
- EZH2: T487; T345
- RAD9A: T355; S328; S277; S336; T292
- KIF20B: T1644
- RPS3: T221
- NEK9: T210
- PPP6R2 (protein phosphatase 6 regulatory subunit 2): S771
- H1-4: T18
- BUB1: S593; T609
- ARHGAP19: T404; T476
- ARHGEF2: S960
- PRC1: T481
- LBR: S71
- SQSTM1: T269; S272
- ANAPC1: T537; S377; S373; S547; S688; T291; S355; S555; T701; T530
- UIMC1: S677
- HJURP (Holliday junction recognition protein): S473; S448; S412
- CGAS: S305
- AAK1: T389
- ITPR1: T800; S421
- CSNK2B: S209
- GMPS: T318
- RGPD4: S1276
- PALLD (palladin, cytoskeletal associated protein): S766; S641
- REPS2: S463
- NDUFV1: T383
- ERCC6L: T1063
- E2F1 (E2F transcription factor 1): S332; S337
- FLNA: S1630; S1084; S1533; S1459; S1436
- RNMT: T77
- APP: T743
- FOXK2: S373; S428
- LIMD1: S277; S272; S421; S424
- CDC16: S112; S560; T581
- CDK7 (cyclin dependent kinase 7): T170; S164
- DUT: S11; S99
- SIRT1: T530; S540
- RAP1GAP: S484
- HMGCS1: S495
- EIF2AK2: S83; S456
- CASP8 (caspase 8): S387
- NIFK (nucleolar protein interacting with the FHA domain of MKI67): T238
- RB1: T252; S249; T373; S807; S811
- HMGN5: T31
- PIP5K1C: S650
- ZC3HC1: S395
- HNRNPK: S216
- TPP1: T201
- PTPN1: S386
- UBE2A: S120
- NDUFS2: S364
- DNM2: S764; T766
- ZMYM3: T826
- PRDX1: T90
- AJUBA: S175; S119
- OSBP2: S762; S766; S768; S763
- TERF1: T371; T344
- TIAM1: S1466
- CDT1: T402; S411; T406
- ANAPC4: S779
- KPNA2 (karyopherin subunit alpha 2): S62; T9
- SEPTIN9: T24
- KIF2C (kinesin family member 2C): T537
- DAB2IP: T546; T531
- ORC6: T195
- DENR (density regulated re-initiation and release factor): S73; T69
- UNG (uracil DNA glycosylase): S64
- CDC7: T376
- KAT5: S86; S90
- INCENP: T59
- GAPVD1: S950
- STIM1: S668
- IREB2: S157
- PITPNM1: S382; T287
- CCNB1: S126; S128
- DSN1: S331
- EIF4G2: T508
- XPO1 (exportin 1): S391
- CLASP2: S507; S1012; S1029; S1013; S541
- SSR1: S268
- NME1: T94; S120
- RGPD3: S1276
- DNM1L: S616
- TP73: T86
- BCL9: T172
- CDKN1B: T187
- CHMP7: S441; S3
- CARHSP1: T23
- SIRT2: S368
- EIF4G1: S1231
- LIG1: S76
- MPLKIP (M-phase specific PLK1 interacting protein): T120; S93; S104
- CDCA8: S219
- NUCLEOLIN: T121; T641; T707
- TFPT: S180
- BCL2L11: S44
- CSNK2A1: T344; S362; T360; S370
- RAB5B: S123
- ABI1: S216
- TPX2: S738; T72
- DLG1: S443; S158
- UBE2I: S71
- EML3: T881
- MDM4: S96
- USP14: T235
- TP53: S315
- DDHD1: S8; S11; S727
- NAGK (N-acetylglucosamine kinase): S76
- RIT1: S209
- ATG13: T342; S44; T332; S224
- RAB4A: S204
- SUN1: S333; S48
- SPAG5: S249; S135
- TFCP2L1: T177
- PTTG2: S165
- SIRT3 (sirtuin 3): S159; T150
- NDE1: S282; T215; T228; T246; T243; T191
- CREM (cAMP responsive element modulator): S277; S271
- Q99666: S1275
- U2AF2: S79
- CDCA2: T412
- RECQL4 (RecQ like helicase 4): S251; S89
- NUAK1: S445
- KDM5B: S1456; S1328
- ODF2: S796
- CCNE1: S399
- PKN2: S535
- SAMHD1: T592
- PPP1CA: T320
- ING1: S126
- MAPT: T231; S404; T153; S202; T212; T205; S235
- BIRC5: T34
- RRM2: T33; S20
- AMPH: S285; S272; S276
- UBXN2B: S56; T59
- YAP1: S367; S217; T119; S128; T143; S289; S138
- NHERF1: S302; S280
- CTTN: S405
- MAPK3: S343
- ESPL1: S1126
- TSC1: T1047; S584; T417
- CENPA: S68
- TOP1: S394; S112
- RGPD8: S1275
- EP300: S2039; S1038
- LDHA: T248
- ECT2: T444; T373; T846
- IL16: T757
- SRRM2: T1413; T866
- LRRK1: T1427
- RCC1: T274; S11; S387
- NUMA1: T2055; T2106; S2087; T2015
- FEN1: S187
- PAICS: S27
- EGFR (epidermal growth factor receptor): S1026
- KIF20A: S867; S878; S532; S7; T198; T857; S21
- PBK: T9
- ELAVL1: S202
- PHLPP1: S411; S321; S335; S345; T409; S412; S450; S324; S336; S317; S425; S323; T451
- CUEDC2: S110
- DCTN1: S212
- DISC1: S713

Kinase: CDK1 (cyclin dependent kinase 1)
